# normal protein localization to CENP-A containing chromatin during mitosis

Organism: Schizosaccharomyces pombe
Source: PomBase single-locus phenotype annotations

A cell phenotype observed during mitotic M-phase in which the localization of a protein to the CENP-A containing chromatin is normal (i.e. indistinguishable from wild type).

Genes whose perturbation gives this phenotype (3):
- mis12 (MIS12/MIND complex Mis12): mis12-537 (amino_acid_mutation, Not assayed or wild type, microscopy) PMID:35970865
- nuf2 (protein Nuf2): nuf2-2 (unknown, Not assayed or wild type, microscopy) PMID:35970865
- scm3 (CENP-A histone chaperone Scm3): scm3-S55P (amino_acid_mutation, Not assayed or wild type, microscopy) PMID:35970865

Identifier: FYPO:0008025
Synonyms: normal protein localization to CENP-A containing chromatin during mitotic M-phase; normal protein localization to centromeric core region chromatin during mitosis
Parent terms: is a normal protein localization to CENP-A containing chromatin
